# SETBP1 (SET binding protein 1)

Organism: Homo sapiens
Source: ChEA3 tissue library, upper GI
Content: genes co-expressed with the factor in samples of this tissue

Co-expressed genes (300):
GVINP1, RPL39P36, HMGN1P20, UBTFL8, PKMP3, TVP23BP1, CYP1B1, STARD6, RP11-713H12.2, RP11-522B15.1, RERG, UBA52P7, DNAJB1, PCDH7, SPDYE21, RP11-144C15.2, TIMP3, PXK, HOXA6, RP11-697E2.6, CALD1, ITPR1, PGM5, DUXA, RPL23P2,
SORBS1, IQSEC1, EPHA7, PPP1R12B, GALNT13, ANTXR2, WASH2P, CYBRD1, PRUNE2, ABI3BP, DIAPH2, PXDNL, ZKSCAN8, LATS2, DDR2, KANK2, COX7B2, CHST3, PCDHGA7, NPPC, MCHR2, LAMA4, NEURL1B, TNS1, C3orf70,
SYNPO2, ADCY5, LPP, PALLD, CDK17, ENAH, JCAD, TMTC1, ASH1L, KCNMA1, AGL, QRICH1, LRRN1, CELP, RP11-724O16.1, MXRA5, KLHL42, PKD2, ARHGEF17, TMEM221, TRABD2B, TLN1, AEBP1, SMTN, FLNC,
SEC63P1, FHL1, JPH2, ADARB1, PCDHGA4, DAAM2, NFIA, CLIC4, PBX1, GAS1, LAMA2, NIBAN1, C7, CNN1, PKD1, HIPK3, CRY2, PRELP, COL15A1, ADAM19, SAMD4A, PDE3A, RHOB, LTBP1, IL6ST,
HSPB7, PLK5, CCN5, RP5-864K19.6, LAMB2, FOS, MYH11, KCND3, NRP2, ZCCHC24, CREBBP, SVIL, ELOCP33, KLF12, PLXDC2, AC016549.1, TMEM252, NID1, MKLN1, CACNA1H, GNB4, LRIG1, ITGA7, ITGA1, COL4A6,
IL5, TNS2, GEM, DYRK1A, RP11-507M3.1, RP11-578F21.10, CSRP1, AC013461.1, CDH11, CCDC69, MTATP6P19, LY96, FKBP5, RPL31P20, ZFHX4, KMT2C, TMEM47, SYNE1, SCML2P2, OLFML3, TGFBR3, AQP1, EXOC2, MYLK, CITED2,
WWTR1, ANOS1, PLIN4, HSPA1A, DOCK11, RP11-274B21.1, SOD3, AXL, RP11-407P18.1, ATAD2B, ZNF106, NACC2, PDK4, AC024592.12, NRXN3, ZBTB16, MED13L, RP11-182J1.14, PDE5A, ATF2, CTB-133G6.1, CCDC50, AKT3, IGSF9B, AC107081.1,
IRAG1, HSP90AA5P, PARN, RP11-254A17.1, ZNF264, GAB1, ACACB, MEF2D, SYDE2, SNTB1, NID2, MACF1, AC013264.1, GPC6, SACS, GALNT15, STARD9, AC130360.7, RP11-358D17.1, FSTL1, MBNL1, CTD-2339M3.1, ANKRD10, TAF13P2, STON1,
PARVA, TRPM7, RP11-486A14.1, TACC1, RP11-462H3.2, HSPG2, FBXO32, RBPMS, CCN2, APPL1, IRS2, RAF1, LRP1, GPR150, ARRDC4, FBN1, GPX3, CTD-2545M3.6, RP11-41L14.1, SH3D19, GTPBP6, ENPP7P10, ARFGAP1, TNRC6C, SNX13,
AC004945.1, ANXA6, ENPP3, MYOC, PDGFRB, MTR, BARX1, MYLIP, RP11-114M1.3, USP9X, PKDCC, CHRDL1, SLMAP, TASOR2, SMARCA2, UBR2, RP11-235D19.2, RP11-47G11.2, HEG1, RPL13AP7, NT5DC3, BMP1, SVEP1, CRIM1, TPM2,
PTGIS, BNIP3P25, LNPEP, SLC25A30, ZFP91, TNXB, TXNIP, FGFR1, MSRB3, AC104058.1, DGKG, CNNM3, RPL23AP65, MTRNR2L10, EPS8, ITGA5, GOLPH3, RP11-258C19.4, SESN3, ADAM20P1, SEC23A, RP11-757C15.4, ASB2, TMEM220, PRX,
TWSG1, MAOA, DMXL1, COL24A1, GPANK1, BMP4, RBMXL1, RP13-36G14.3, POGLUT2P1, KCNIP3, FAT3, ELOCP19, ITPKB, SEC63, RP11-112N19.2, C1orf21, RUMY4, SPATA31G1, GABRA5, PDGFRA, MAMDC2, LARGE1, HERC2P2, ERBIN, VEPH1
